nose morphogenesis
Sus scrofa, Gene Ontology annotations

The process in which the anatomical structures of the nose are generated and organized. The nose is the specialized structure of the face that serves as the organ of the sense of smell and as part of the respiratory system. Includes the nasi externus (external nose) and cavitas nasi (nasal cavity).

Identifier: GO:0043585
Synonyms: nasus morphogenesis
Parent terms: is a sensory organ morphogenesis; part of nose development
Aspect: biological process
Evidence codes: IEA electronic annotation

Genes annotated directly (1):
- STRA6 (signaling receptor and transporter of retinol STRA6): involved in, IEA
